Gene set: positive regulation of secretion (GO:0051047)
Species: Caenorhabditis elegans
Database: WormEnrichr library Coexpression Predicted GO Biological Process 2018
Set type: genes predicted for the term from their co-expression with genes already linked to it

Genes (200):
dlk-1, dop-1, ptl-1, nca-2, flp-11, egl-21, pde-4, snt-7, daf-37, plc-1, snt-1, mec-2, unc-36, M03C11.1, lgc-58, F10E7.9, npr-16, gar-1, trp-2, gar-2, cpna-4, ins-1, gar-3, qui-1, lgc-46,
gpa-7, gpa-3, glr-3, cwp-5, ubc-21, egl-8, F21D12.3, glr-5, glc-4, kin-1, dyc-1, unc-41, pkc-2, camt-1, twk-29, dgk-1, lin-18, cpna-5, marc-5, unc-64, gnrr-4, dop-3, rbf-1, cmk-1, rab-37,
unc-47, tax-6, F54C9.7, flp-12, ser-4, unc-25, frm-3, madd-4, mgl-2, pde-3, snt-5, lgc-57, unc-14, lgc-38, unc-58, egl-2, flp-9, lron-14, kin-2, rab-3, kvs-1, cat-1, gcy-28, tom-1, dat-1,
avr-15, flp-18, ras-1, sol-1, npr-3, cle-1, acy-1, acy-2, unc-7, twk-17, flp-1, klu-2, dop-5, sem-4, unc-79, glc-3, saeg-1, cha-1, lgc-50, unc-13, snf-11, ipp-5, nhr-6, unc-43, cdk-14,
flp-7, snt-3, cal-4, aex-6, ckk-1, egl-47, daf-5, eat-4, sad-1, unc-18, cdka-1, npr-27, hlh-30, slo-2, syd-1, egl-3, K09E9.4, unc-103, clip-1, dkf-2, twk-43, tbc-8, flp-13, nlp-1, rga-6,
amt-3, nac-3, unc-10, hif-1, ceh-24, flp-8, snt-4, jnk-1, mec-9, kcnl-2, ckr-2, unc-104, tbc-16, flp-3, mgl-3, tyra-3, npr-28, twk-7, mec-18, ccb-1, odr-10, abts-3, gpa-2, gpcp-1, nlp-14,
jph-1, ubc-17, trk-1, ncx-4, klu-1, rimb-1, gbb-1, sta-1, sbt-1, mod-1, pdfr-1, acr-19, avr-14, unc-77, pkc-1, lgc-39, ida-1, scd-2, lite-1, kcc-2, cab-1, cccp-1, unc-9, lgc-56, unc-49,
gbb-2, mec-1, daf-38, sng-1, tag-180, kin-29, lgc-55, dyn-1, mef-2, aat-5, lgc-30, egl-36, dop-2, npr-18, tpa-1, odr-3, cho-1, unc-17, ceh-18, unc-80, flp-16, mec-4, unc-2, pde-1, trp-1
